Phenotype: Chvostek sign
Species: Homo sapiens
Database: Human Phenotype Ontology gene annotations
Description: A contraction of ipsilateral facial muscles subsequent to percussion over the facial nerve.
Identifier: HP:0031990
Parent terms: is a Involuntary movements

Genes with this phenotype in their diseases (1):
- PTH (parathyroid hormone): hypoparathyroidism, familial isolated 1 (OMIM:146200, 1/2)
